# cell projection assembly

Organism: Homo sapiens
Source: Harmonizome dataset GO Biological Process Annotations 2023
Set type: biological process
Association: gene-biological process associations from curated gene annotations
Measurement: association by literature curation

Formation of a prolongation or process extending from a cell, e.g. a flagellum or axon. (Gene Ontology, GO_0030031)

Genes (13):
NCKAP1L, CYFIP2, NCKAP1, PARVG, RAC3, PDGFA, SCIN, NEFH, QRICH2, GSN, PARVB, CAPG, MTSS2

Link: http://amigo.geneontology.org/amigo/term/GO_0030031
